Organism: Saccharomyces cerevisiae S288C
Source: Alliance of Genome Resources disease annotations
Evidence codes: IEA electronic annotation; ISS sequence or structural similarity

Associated genes (1):
- CHL1 (DNA helicase): implicated, ISS based on DDX11 (Hsa) PMID:33669056 | implicated via orthology, IEA based on DDX11 (Hsa)

Disease: Warsaw breakage syndrome
A syndrome mainly characterized by severe congenital microcephaly, growth restriction, and sensorineural hearing loss due to cochlear hypoplasia and that has material basis in homozygous or compound heterozygous mutation in the DDX11 gene on chromosome 12p11.
Identifier: DOID:0060535
Synonyms: WABS
Parent terms: is a autosomal recessive disease; is a syndrome; is a Chromosome Breakage
